Organism: Caenorhabditis elegans
Source: WormEnrichr library GO Biological Process 2018
Set type: genes annotated to a Gene Ontology biological process

Genes (17):
anc-1, ani-1, ani-2, ani-3, cdc-42, ced-12, chw-1, crp-1, deb-1, F09G8.5, hmp-1, hmr-1, inpp-1, kin-4, rtkn-1, sdpn-1, unc-26

Gene set: cytoskeleton organization (GO:0007010)
